Organism: Dictyostelium discoideum
Source: Gene Ontology annotations
Aspect: biological process
Evidence codes: IBA biological aspect of ancestor

Genes annotated directly (1):
- smkA (EVH1 domain-containing protein): involved in, IBA

GO term: regulation of double-strand break repair
Any process that modulates the frequency, rate or extent of double-strand break repair.
Identifier: GO:2000779
Parent terms: is a regulation of DNA repair
Regulates: regulates double-strand break repair
